Nkx2-3 (NK2 homeobox 3)
Mus musculus, RegNetwork

Targets (2):
- Cdx1 (caudal type homeobox 1)
- Zfp263 (zinc finger protein 263)
